# lymphoproliferative syndrome 1

Organism: Mus musculus
Source: Alliance of Genome Resources disease annotations
Evidence codes: IEA electronic annotation

A lymphoproliferative syndrome characterized by autosomal recessive inheritance, early childhood onset of Epstein-Barr virus-associated immune dysregulation typically manifesting as lymphoma, lymphomatoid granulomatosis, hemophagocytic lymphohistiocytosis, Hodgkin disease, and-or hypogammaglobulinemia and that has material basis in homozygous mutation in the ITK gene on chromosome 5q32.

Associated genes (1):
- Itk (IL2 inducible T cell kinase): implicated via orthology, IEA based on ITK (Hsa)

Identifier: DOID:0060707
Synonyms: EBV-associated lymphoproliferative syndrome, autosomal 1; ITK-RELATED DISORDER; LPFS1
Parent terms: is a autosomal recessive disease; is a lymphoproliferative syndrome
